Organism: Schizosaccharomyces pombe
Source: Gene Ontology annotations
Aspect: molecular function
Evidence codes: IEA electronic annotation

Genes annotated directly (1):
- gst4 (glutathione S-transferase): enables, IEA

GO term: glutathione dehydrogenase (ascorbate) activity
Catalysis of the reaction: dehydroascorbate + 2 glutathione = L-ascorbate + glutathione disulfide.
Identifier: GO:0045174
Synonyms: dehydroascorbate reductase activity
Parent terms: is a glutathione disulfide oxidoreductase activity; is a antioxidant activity; is a oxidoreductase activity, acting on a sulfur group of donors, quinone or similar compound as acceptor
